15548776-Figure3b
Homo sapiens, Enrichr library GeneSigDB

Study: PMID:15548776
Set type: gene signatures transcribed from tables of published papers
Resource: https://pubmed.ncbi.nlm.nih.gov/22110038/

Genes (21):
PXDC1, C3AR1, ME1, SCARB2, LGMN, NDN, C4A, OASL, F8, TLR5, DHRS3, DUSP3, LRG_23, IRAG1, GPRC5B, HOXD8, BLVRA, FCGR1A, LRG_22, PELO, MITF
